Organism: Mus musculus (genes given as human orthologs)
Source: Harmonizome dataset MPO Gene-Phenotype Associations
Set type: phenotype
Association: gene-phenotype associations from phenotyping studies of knockout mice
Measurement: association by various assays depending on phenotype

Genes (92):
ACP2, AHR, ALX4, APOE, AQP2, ASS1, BARX2, BTD, C8orf44-SGK3, CDSN, CNR2, CTNNB1, CTSE, CTSV, CUX1, DGAT1, DIAPH1, DSC1, DSG3, DSG4, DST, EBP, EGFR, ERCC2, FHIT,
FOXP3, GATA3, GRHL1, HELLS, HOXC13, HR, IDS, ITGB2, ITGB6, JAK1, KIT, KL, KRT17, KRT71, KSR1, LDLR, LEF1, LMNA, LRIG1, LRRK2, MPZL3, MSX2, NDUFS4, NFKBIZ, NSDHL,
NSUN2, ORAI1, OTC, PKP3, PLCD1, POLG, PORCN, PRKN, PTCH2, PTS, RAG2, RASSF9, RECQL4, RELB, RGN, RXRA, SCARF1, SCD, SCG5, SHARPIN, SHH, SLC30A4, SLITRK5, SOX18, SOX21,
SPTBN1, ST14, SUFU, TAL1, TERC, TIMM23, TMEM79, TMPRSS6, TNF, TP63, TRAF6, TTC7A, TWIST2, VDR, ZDHHC13, ZFP36, ZMPSTE24

Set: alopecia
A hypotrichosis that is characterized by a loss of hair from the head or body. (Human Disease Ontology, DOID_987)
Link: http://www.informatics.jax.org/searches/Phat.cgi?id=MP:0000414
